# Kinome_477

Organism: Homo sapiens
Source: DSigDB
Evidence: kinase inhibitor profiling, Roche panel

Targets (6):
- FLT4 (fms related receptor tyrosine kinase 4): Ki 1.58489 nM
- FLT3 (fms related receptor tyrosine kinase 3): Ki 2.51189 nM
- CSF1R (colony stimulating factor 1 receptor): Ki 3.98107 nM
- FLT1 (fms related receptor tyrosine kinase 1): Ki 1.0 nM
- KDR (kinase insert domain receptor): Ki 1.25893 nM
- KIT (KIT proto-oncogene, receptor tyrosine kinase): Ki 1.58489 nM
